Set: Zn2+
Species: Homo sapiens
Database: Harmonizome dataset Guide to Pharmacology Chemical Ligands of Receptors
Link: http://www.guidetopharmacology.org/GRAC/LigandDisplayForward?ligandId=566
Set type: ligand (chemical)
Association: receptor-ligand (chemical) associations by expert curation
Measurement: association by literature curation

Genes (22):
- TRPM1 (transient receptor potential cation channel subfamily M member 1)
- TRPM2 (transient receptor potential cation channel subfamily M member 2)
- HVCN1 (hydrogen voltage gated channel 1)
- CLCN4 (Cl-/H+ antiporter 4)
- ASIC3 (acid sensing ion channel subunit 3)
- CLCN2 (chloride voltage-gated channel 2)
- ZACN (zinc activated ion channel)
- GLRA3 (glycine receptor alpha 3)
- GABRA6 (gamma-aminobutyric acid type A receptor subunit alpha6)
- GABRA5 (gamma-aminobutyric acid type A receptor subunit alpha5)
- GPR39 (G protein-coupled receptor 39)
- GLRB (glycine receptor beta)
- GABRA1 (gamma-aminobutyric acid type A receptor subunit alpha1)
- ASIC1 (acid sensing ion channel subunit 1)
- GLRA2 (glycine receptor alpha 2)
- ADRB2 (adrenoceptor beta 2)
- KCNJ4 (potassium inwardly rectifying channel subfamily J member 4)
- GABRA4 (gamma-aminobutyric acid type A receptor subunit alpha4)
- GABRA3 (gamma-aminobutyric acid type A receptor subunit alpha3)
- CLCN1 (chloride voltage-gated channel 1)
- TRPA1 (transient receptor potential cation channel subfamily A member 1)
- GLRA1 (glycine receptor alpha 1)
